pre-B cell differentiation
Sus scrofa, Gene Ontology annotations

The process in which a precursor cell type acquires the specialized features of a pre-B cell. Pre-B cells follow the pro-B cell stage of immature B cell differentiation and undergo rearrangement of heavy chain V, D, and J gene segments.

Identifier: GO:0002329
Synonyms: pre-B lymphocyte differentiation
Parent terms: is a immature B cell differentiation
Child terms with annotated genes: pre-B cell allelic exclusion (3)
Aspect: biological process
Evidence codes: IEA electronic annotation

Genes annotated directly (2):
- LRRC8A (leucine rich repeat containing 8 VRAC subunit A): involved in, IEA
- ATP11C (ATPase phospholipid transporting 11C): involved in, IEA

Further genes annotated to more specific terms (3):
- ATM (ATM serine/threonine kinase)
- RAG1 (recombination activating 1)
- RAG2 (recombination activating 2)
